Organism: Mus musculus
Source: miEAA, GO Annotations indirect mature

microRNAs (43):
mmu-miR-1927, mmu-miR-466k, mmu-miR-200a-3p, mmu-miR-129-5p, mmu-miR-7a-5p, mmu-miR-1192, mmu-miR-23a-3p, mmu-miR-7b-5p, mmu-miR-181b-5p, mmu-miR-450b-3p, mmu-miR-17-5p, mmu-miR-340-5p, mmu-miR-148a-3p, mmu-miR-495-3p, mmu-miR-674-5p, mmu-miR-1960, mmu-miR-301b-3p, mmu-miR-3473c, mmu-miR-199a-5p, mmu-miR-2136, mmu-miR-19b-3p, mmu-miR-29b-2-5p, mmu-miR-203-3p, mmu-miR-375-3p, mmu-miR-615-5p,
mmu-miR-145a-5p, mmu-miR-149-5p, mmu-miR-466d-5p, mmu-miR-141-3p, mmu-miR-23b-3p, mmu-miR-466i-5p, mmu-miR-297a-5p, mmu-miR-152-3p, mmu-miR-29b-3p, mmu-miR-1933-3p, mmu-miR-155-5p, mmu-miR-130b-3p, mmu-miR-466l-5p, mmu-miR-24-3p, mmu-miR-335-3p, mmu-miR-31-5p, mmu-miR-3473d, mmu-miR-148b-3p

microRNA set: response to progesterone (GO:0032570)
